Organism: Mus musculus
Source: miEAA, miRPathDB WikiPathways mature

microRNAs (5):
mmu-miR-155-5p, mmu-miR-18b-5p, mmu-miR-23a-3p, mmu-miR-23a-5p, mmu-miR-92a-2-5p

microRNA set: Apoptosis Modulation by HSP70
